# ureter development

Organism: Rattus norvegicus
Source: Gene Ontology annotations
Aspect: biological process
Evidence codes: IEA electronic annotation; ISO sequence orthology

The process whose specific outcome is the progression of the ureter over time, from its formation to the mature structure. The ureter is a muscular tube that transports urine from the kidney to the urinary bladder or from the Malpighian tubule to the hindgut.

Genes annotated directly (7):
- Foxf1 (forkhead box F1): involved in, IEA; ISO
- Nfia (nuclear factor I/A): acts upstream of or within, ISO
- Nphp3 (nephrocystin 3): involved in, IEA; ISO
- Pax2 (paired box 2): involved in, ISO
- Sox17 (SRY-box transcription factor 17): involved in, IEA; ISO
- Sox9 (SRY-box transcription factor 9): acts upstream of or within, ISO
- Tbx18 (T-box transcription factor 18): acts upstream of or within, ISO | involved in, IEA; ISO

Further genes annotated to more specific terms (12):
Mecom Aldh1a2 Ret Osr1 Six1 Lzts2 Emx2 Sox8 Lhx1 Tshz3 Bmp4 Gata3

Identifier: GO:0072189
Parent terms: is a tube development; is a animal organ development; part of renal system development
Child terms with annotated genes: ureter maturation (4); ureter urothelium development (2); ureter smooth muscle development (3); ureter morphogenesis (9)
